Gene list: vitiligo
Species: Homo sapiens
Database: Harmonizome dataset GWASdb SNP-Phenotype Associations
Description: A disorder consisting of areas of macular depigmentation, commonly on extensor aspects of extremities, on the face or neck, and in skin folds. Age of onset is often in young adulthood and the condition tends to progress gradually with lesions enlarging and extending until a quiescent state is reached. (Experimental Factor Ontology, EFO_0004208)
Link: http://jjwanglab.org/gwasdb/gwasdb2/gwasdb2/go_trait/HP:0001045
Set type: phenotype
Association: gene-phenotype associations by manual GWAS curation
Measurement: genetic association by data aggregation from genome-wide association and other genetic association studies

Genes (68):
SLC44A4, BTNL2, LPP, TYR, ATXN2, C1QTNF6, RNASET2, RERE, IKZF4, IL2RA, FANCA, RPGRIP1L, UBASH3A, NOTCH4, HLA-DQA1, TNXB, AGPAT1, EGFL8, DDX39B, RNF5, SLC1A2, GTF2H4, CCHCR1, ATAT1, MUCL3,
GZMB, POU5F1, HCG22, PSORS1C3, TRIM15, TRIM31, TG, BACH2, CASP7, HERC2, TRIM26, NEU1, FOXP1, SMOC2, TICAM1, APOE, ZMIZ1, NXPH1, ATP8B1, NEK6, SH2B3, ICA1, TOMM40, UBE2E2, CNTN4,
TNFRSF11A, CIB4, ST3GAL1, SRBD1, DOK6, PHLDB2, GABRB1, DSC3, CLYBL, PRH1-PRR4, SORCS1, DOCK4, GHSR, CSMD1, DIPK1C, NCS1, IFIH1, POLR1HASP
